# negative regulation of dna-dependent dna replication

Organism: Homo sapiens
Source: Harmonizome dataset GO Biological Process Annotations
Set type: biological process
Association: gene-biological process associations from curated gene annotations
Measurement: association by literature curation

Any process that stops, prevents, or reduces the frequency, rate or extent of DNA-dependent DNA replication. (Gene Ontology, GO_2000104)

Genes (15):
FBXW7 SMC3 MRE11 LIG3 CDK9 TERF2 BLM ZRANB3 PID1 SMC1A TIPIN CHEK2 TERF1 STAG2 BRCA2

Link: http://amigo.geneontology.org/amigo/term/GO:2000104
